Organism: Homo sapiens
Source: Harmonizome dataset TargetScan Predicted Nonconserved microRNA Targets
Set type: microRNA
Association: target gene-microRNA associations predicted using nonconserved miRNA seed sequences
Measurement: association by computational motif search

Genes (743):
EIF4E3, B3GALT6, DCD, CEP83, KRTAP24-1, G2E3, RPN1, GSTM3, SGO1, DSC1, COQ5, HMCN1, NBPF11, PARK7, ZNF799, EGFR, SPMIP8, TSPYL4, ETS2, PMAIP1, GFRA1, YOD1, STAG3, H2AC4, KCNRG,
DDX31, NBPF3, SLC39A8, PMP2, TRH, LHCGR, LPIN2, SLC22A13, SUCLG1, KRT75, TPH1, ZBTB8A, BEX4, TOMM22, USP8, CHMP5, VPS50, NMUR1, CCDC174, ZDHHC11, SEC24B, PRKAG1, WDR20, RAB3IP, RFTN2,
XPO1, PRUNE1, FNIP2, RHOT1, LEPR, AUNIP, GPR156, HOGA1, SLC11A2, TAF9, PIP4K2B, MTHFD1, CDCA7, ATM, FPR3, WDR35, NRIP1, CYP11B1, KCNMA1, MED22, FMNL2, MRPL16, CAPN13, GRB10, PTER,
TMED9, PAQR3, FAHD2A, DPH6, MACIR, CFTR, ABCD3, ARLN, PRXL2B, SLC8A2, NDUFV3, TAF13, NBPF15, TRIM32, PRR27, GORASP2, DSCAM, CDADC1, GNRHR, CNIH4, LXN, TBC1D30, TMEM81, LAMP3, UTP25,
PLAC4, UCP3, CCDC140, TNFSF10, ADGRG5, NCOR1, YWHAB, TYRP1, CCDC112, BAG5, TMPO, ZNF530, ACTR3, RNF6, AMIGO3, POLE3, DDX54, ABCC1, EPB41, TBC1D20, CCDC3, C20orf173, WRN, RCL1, KIR3DL2,
COL11A2, KALRN, CXCL9, CHAC2, PRMT5, KCNJ10, IL10RB, KIR2DS5, PRCD, DCAF13, ELF1, ARHGAP31, EFNA5, HGS, SPOPL, TBC1D24, PELI2, BNIP5, PTPRQ, PAK6, ROCK2, SLC25A31, GUCY1A1, DPH7, FAHD2B,
IL13, PHF23, PDK3, THUMPD1, SAPCD1, GPN3, SLC36A3, FADS1, DAND5, TSPYL6, NRP2, SYNPO2, QKI, ZEB1, MTMR4, CD200, SDAD1, DUS2, ACTR1A, PGC, MYT1, FAM86B1, BEST1, TMEM252, POLI,
HECA, KIR2DL4, SYNDIG1, DPY19L2, RNF114, ALDH8A1, KRTAP2-4, PDE4DIP, TTLL6, PCID2, MINDY2, MRE11, ZNF182, LYPD1, PPP6C, KIR2DS4, PCDH7, RIBC1, CLHC1, CKS1B, ZZEF1, ZNF782, ADNP2, SF3B3, KNL1,
GLOD4, TMEM132D, EIF2B3, PCDH10, KIR2DS2, CNKSR3, ZNF287, CRIP3, NRM, PSMD1, AAR2, FAM86C1P, GAPVD1, ACOT9, PEX12, RNF8, ATP8B4, PCGF5, IGF2BP1, ARL5A, SLC25A38, CA10, STX3, WBP2NL, GINS1,
TMX1, TTLL9, KIAA1328, DVL2, CRIM1, MBD4, ZNF267, ZNF235, KRT10-AS1, RPRD2, NOMO3, LYPD5, MEP1A, ZNF641, TNFRSF10C, OGA, DDX5, ZBTB6, VAPB, THUMPD3, RBM14, ATP11C, PGS1, SGCD, DROSHA,
ZNF474, EFS, ZNF566, ACP3, MIA3, DARS2, DST, CARHSP1, CNTD1, KLRC1, KLRC2, SCUBE2, NLRC5, SLC25A43, TOGARAM1, ITGB3, KANK4, RGN, CRP, DMRTB1, NEFM, KIR2DL3, CLN6, VPS13C, GLIS3,
COX7A2, PARP11, CCDC170, GOT2, PYCR3, BRCA1, NOMO1, LVRN, STEAP2, MTHFS, BEND2, SKA2, AFDN, TXNDC12, TCTN3, SLC2A1, CYP1A1, SDCBP2, SAMD4B, RUFY3, LYRM2, ABCB10, GRIA1, ST20-MTHFS, CRNKL1,
USP14, PRKCH, PLIN3, CLSTN2, PPM1A, GOLT1B, SNCA, SRRT, KRT5, RNF169, ZCCHC3, FCRL5, LCP2, ZFP1, ADAMTSL5, LIG3, PTBP3, SLC60A1, ARRDC2, MRPS6, C9orf72, SAP18, MINDY3, UQCR11, TBC1D1,
PIK3AP1, ZNF77, ASGR2, LRTOMT, SCN2A, TLR4, LINC02872, GJB7, LOC100130357, VAT1, RPL10, CCNJL, ATP6V1F, CRACR2A, SLC25A13, SH3D19, TMEM170A, AKAP8, POMC, KRTAP4-11, THBS1, C1orf141, PIK3CG, ZNF197, C2orf69,
CDC73, UHMK1, MMP24, CCDC68, DUSP16, ORC6, HEPHL1, MED13L, UTP11, ZKSCAN5, SGPL1, KRTAP4-8, RRAS2, SNX17, EIF3L, TMEM132E-DT, PTPRCAP, CAV2, MTHFSD, PIK3R5, TRAK1, POLR3F, ARHGEF9, ZNF540, RFX1,
TRIM56, NSL1, COL4A2, TDRKH, OXCT1, LARP1B, GPALPP1, PCLO, DLX4, ZNF621, ZNF627, NDUFAF5, YAF2, SERPINE2, IL5RA, UMOD, GPER1, SCNN1G, APLF, BMP8B, GSKIP, FYRD1, AJAP1, C1orf116, UNC119B,
MRPS26, FAN1, RPRD1B, SLTM, CREBL2, GPR15LG, CDC42SE2, ATPAF2, TMEM242, SKA3, FAM162A, ASXL2, C3orf38, MAP3K20, MASP1, C16orf54, SHROOM2, SLC12A7, TSR1, C16orf46, RGS5, MAPK7, MYOCD, ZNF483, KANSL3,
AURKAIP1, PHACTR2, CLEC3A, S100A7A, NKTR, LINC01465, FAM124B, SNAPC3, HSPBAP1, GDAP2, SPRING1, YWHAG, FKBP11, PRMT3, CSH2, C4orf46, MCFD2, ASB4, GFRA4, GLCE, C1orf216, AGO4, TSPAN13, SCN3A, CRAMP1,
FASTKD2, MLXIP, ZNF707, NDRG3, SRC, UTP3, KIAA1210, TAOK1, PSMD4, COL21A1, LIPG, NIPAL4, KDM2B, ABCC5, SLCO2B1, TMTC2, GABRP, DTWD1, EGF, LCE1B, THRB, APLNR, IGFBP4, PRR15, LTBP2,
FEN1, TNFRSF10B, UBE2O, B3GNT1, APRT, PLXNA4, POGLUT3, ADH1C, ST8SIA2, PPP4R3B, PPP4R3A, SNF8, SOBP, MPP2, NLRP12, UBR3, CRELD1, TDO2, STRAP, POGZ, CASP10, DEDD, RNF13, S1PR3, SMU1,
HP, TBC1D8B, USP9Y, ZNF439, CFL2, SHROOM1, GPI, ORC2, PLS1, CPXM2, MSR1, CYP8B1, PDP2, CDA, FBXL12, CHRNA6, KIAA1549L, SLC25A27, SLC25A36, POTEF, ZXDA, FOXE1, KAAG1, ARFGEF2, SUCLG2,
ASB16, PURG, CD300C, HPR, CHRNE, KCNJ8, GJB2, C10orf88, C10orf105, ARHGEF26, FZD7, DPPA5, ATP11AUN, PEDS1, DCAF16, MAP7D3, MB21D2, RIMS1, RELB, UHRF1, CSTF1, SPIN3, YY2, TUFM, EFCAB5,
AFG3L2, CCR5, AGPAT4, A1CF, HACE1, ATP8B2, EPB41L4A, AMOTL2, NXN, GOLGA7B, RRP36, PRR5, TIMCC, TBC1D4, ZNF398, ZNF708, MSL3, IDE, APEH, ZNF200, CXCR2, PABIR3, ACAD10, RIPK2, AKTIP,
ADH1A, APLP2, RBL1, ZNF814, DIP2B, PTPRK, ZNF528, GNPNAT1, SLC26A9, GLUL, AMMECR1L, ZNF285, INA, CD2BP2, TACR1, MAU2, NECAB3, GGA1, DYNC2I1, PINLYP, SUDS3, EIF5A2, MSH3, LOC100130451, YIPF6,
TMEM200B, KCNG4, C22orf39, SEC14L5, HPGDS, ADAMTS19, ARFIP2, SLC35B3, SLC27A1, CEP41, ZNF33B, NUCKS1, IL17RB, IL27, KRT76, GP2, NEK2, CCDC152, MFAP3, ZRANB2, SLMAP, SSTR3, BACH2, SRRM4, WEE1,
GIMAP6, GREM2, TOMM6, CLTCL1, P4HA2, RAVER2, CMPK2, PHLDA1, XPNPEP2, MTHFR, RAP2B, ADH1B, CDKN2B, ATP10B, ZNF491, PLSCR3, BMX, ZNF135, CD93, PMP22, ERCC8, MBOAT7, PLA2G12B, ZFYVE26, PSG1,
ZC3H7B, TNFSF4, PAFAH1B2, PRRX1, FAM149B1, ADGRG2, ATXN3, UPB1, GABRA4, ABI1, CCDC136, CDC42EP3, LIG4, PCYOX1, SEPSECS, PABPC1L, TEF, PPIL3, ZNF343, POLE, TMEM230, GLYATL1, DYNLL1, ANGPTL7, PGM3,
HAP1, HERC6, PLAUR, GTF3C1, HIF3A, FIBIN, RWDD2B, WDR7, JPT2, RAB15, FUT8, ADCY3, ILDR1, SHE, NOMO2, CKLF-CMTM1, ZBTB3, DOCK3, TTLL4, PAX3, OC90, SCN11A, CDH5, ZNF831, FKBP5,
DSG3, HS3ST3B1, TMBIM6, ZBTB47, FCGR2C, LANCL2, ANKMY1, YEATS2, USH1C, GREB1, ZNF493, ZNF490, SCN1B, MALT1, TEDC2, ZNF154, IL6R, PEX10, PM20D2, TICAM2, PDGFD, WSB2, TMED7-TICAM2, SCUBE1, IFRD2,
CD84, RIOK2, NR2C1, GCM2, GCA, SMAP2, ZNF69, ZNF470, CMTM1, DOT1L, NFYA, SPAST, ZNF440, TIMMDC1, IDH1, KDM4C, GRPEL2, RNF14

Gene list: hsa-miR-4419b
Link: http://www.targetscan.org/cgi-bin/targetscan/vert_70/targetscan.cgi?mirg=hsa-miR-4419b
